Set: PMC10204300-12967 2023 4173 MOESM1 ESM.xlsx-m6A Regulator Regulated genes-HNRNPC Up Genes
Species: Homo sapiens
Database: Enrichr library Rummagene signatures
Study: PMC10204300
Set type: gene sets mined from supplementary tables of open-access papers
Resource: https://rummagene.com/

Labelled up (48):
- EMB (embigin)
- UTP18 (UTP18 small subunit processome component)
- WRN (WRN RecQ like helicase)
- PRMT3 (protein arginine methyltransferase 3)
- ETV1 (ETS variant transcription factor 1)
- UBE3D (ubiquitin protein ligase E3D)
- TMEM135 (transmembrane protein 135)
- KIF15 (kinesin family member 15)
- HNRNPC (heterogeneous nuclear ribonucleoprotein C)
- PARP11 (poly(ADP-ribose) polymerase family member 11)
- SLC25A40 (solute carrier family 25 member 40)
- HNRNPCL2 (heterogeneous nuclear ribonucleoprotein C like 2)
- THSD7A (thrombospondin type 1 domain containing 7A)
- MRPL22 (mitochondrial ribosomal protein L22)
- ZC2HC1A (zinc finger C2HC-type containing 1A)
- RERG (RAS like estrogen regulated growth inhibitor)
- EEA1 (early endosome antigen 1)
- NCKAP1L (NCK associated protein 1 like)
- AAGAB (alpha and gamma adaptin binding protein)
- HNRNPCL4 (heterogeneous nuclear ribonucleoprotein C like 4)
- RASSF2 (Ras association domain family member 2)
- SETDB1 (SET domain bifurcated histone lysine methyltransferase 1)
- TRUB1 (TruB pseudouridine synthase family member 1)
- LAMA4 (laminin subunit alpha 4)
- HERC3 (HECT and RLD domain containing E3 ubiquitin protein ligase 3)
- ELOVL7 (ELOVL fatty acid elongase 7)
- NRBF2 (nuclear receptor binding factor 2)
- UBXN8 (UBX domain protein 8)
- UGGT2 (UDP-glucose glycoprotein glucosyltransferase 2)
- NUP133 (nucleoporin 133)
- RRH (retinal pigment epithelium-derived rhodopsin homolog)
- ABHD3 (abhydrolase domain containing 3, phospholipase)
- BPHL (biphenyl hydrolase like)
- CYBB (cytochrome b-245 beta chain)
- SKA2 (spindle and kinetochore associated complex subunit 2)
- CASD1 (CAS1 domain sialic acid O acetyltransferase 1)
- AGL (amylo-alpha-1,6-glucosidase and 4-alpha-glucanotransferase)
- MNDA (myeloid cell nuclear differentiation antigen)
- HNRNPCL1 (heterogeneous nuclear ribonucleoprotein C like 1)
- PYHIN1 (pyrin and HIN domain family member 1)
- MRPS5 (mitochondrial ribosomal protein S5)
- COMMD8 (COMM domain containing 8)
- NCEH1 (neutral cholesterol ester hydrolase 1)
- MCOLN2 (mucolipin TRP cation channel 2)
- KCNT2 (potassium sodium-activated channel subfamily T member 2)
- SLC46A3 (solute carrier family 46 member 3)
- MED11 (mediator complex subunit 11)
- FAT4 (FAT atypical cadherin 4)
